Set: ALECTINIB
Species: Homo sapiens
Database: Harmonizome dataset DGIdb Drug Targets 2026
Link: https://dgidb.org/results?searchType=drug&searchTerms=ALECTINIB
Set type: drug
Association: protein-drug associations by data aggregation and curation
Measurement: association by data aggregation

Genes (10):
- EML4 (EMAP like 4)
- ALK (ALK receptor tyrosine kinase)
- IDH2 (isocitrate dehydrogenase (NADP(+)) 2)
- RET (ret proto-oncogene)
- PPARA (peroxisome proliferator activated receptor alpha)
- ROS1 (ROS proto-oncogene 1, receptor tyrosine kinase)
- BRAF (B-Raf proto-oncogene, serine/threonine kinase)
- TP53 (tumor protein p53)
- MET (MET proto-oncogene, receptor tyrosine kinase)
- CYP3A4 (cytochrome P450 family 3 subfamily A member 4)
